ZNF705A (zinc finger protein 705A)
Homo sapiens, ChEA3 tissue library, muscle

Content: genes co-expressed with the factor in samples of this tissue

Co-expressed genes (300):
ZNF705EP, PRSS58, ZSCAN5C, KLF18, PRR23D2, C1DP2, ZSCAN5DP, PRR23D1, FAM90A27P, AC073135.3, ZSCAN4, PNP, NT5C1B, ZNF705D, RP11-60C6.8, FAM90A28P, FRG2B, NLRP4, FRG2, TRIM51BP, PRAMEF8, RP11-321E2.13, TRIM43B, TRIM51, RFPL4B,
TRIM51CP, TRIM53CP, RP11-366M4.8, TRIM48, RP11-60C6.5, DEFB119, RFPL1, AL008723.1, TRIM43, PRAMEF15, RP11-432M8.2, ZNF217, NT5C1B-RDH14, KHDC1P1, RP11-440D17.5, HNRNPCL2, RP11-432M8.17, CTB-25J19.1, RP11-123G9.1, RP11-554D14.4, RPL7P35, PRAMEF36P, PRAMEF26, TRIM49C, PRAMEF33,
TRIM64FP, TRIM49B, SLC34A2, RFPL2, RP11-366M4.19, CCNA1, RP11-432M8.11, TRIM43CP, C1DP3, PRAMEF20, CTC-512J14.5, B3GALNT2P1, MBD3L5, RP11-265D19.6, PRELID3BP4, TRIM51DP, KHDC1L, PRAMEF9, PRAMEF28P, SIAH1, RP11-432M8.13, TPRX1, FAM90A25P, ALYREF, NEUROG2,
TRIM64, CTC-360J11.5, RP11-60C6.6, RP11-432M8.8, RP11-366M4.14, PRAMEF14, KDM4E, HNRNPCL3, RP11-735A19.2, PRAMEF6, RBBP6, TRIM51HP, PRAMEF25, TPRX2, ZNF705G, AC004870.5, ZNF280A, ALPG, NXF1, RFPL3S, DUXA, TRIM51G, ZNF296, PRAMEF1, RP11-56P9.11,
PRAMEF5, KRT19P1, PRAMEF12, FRG2EP, SRSF8, STARP1, CTD-2325A15.3, ZSCAN5B, LEUTX, SSU72L4, DBR1, RP11-257K9.8, MBD3L2, TRIM51FP, SSU72L5, RP11-321E2.6, PRAMEF13, RP11-321E2.11, GTF2F1, TRIM53BP, RP11-432M8.9, PRAMEF11, TRIM51EP, DNTT, HNRNPCL1,
PRELID3BP6, RP11-56P9.4, DPPA3, FAM90A10, CTD-2132H18.5, MBD3L3, RP11-506B6.7, FAM90A2P, AC073135.2, TRIM53AP, PRAMEF10, TRIM64B, PRAMEF18, PRAMEF7, FAM90A17, CTC-360J11.6, FOXR1, RP11-707M1.9, PRAMEF22, PRAMEF17, USP29, SSU72L2, SNAI1P1, RP11-313I2.10, FRG2C,
RP11-321E2.5, RP11-107P7.1, KLF17, TAF4B, C1DP4, TRIM49D1, ATP5PBP3, RP11-63E5.1, RP11-435F17.3, ODC1, ZNF679, RP11-360K13.2, RBMXP4, TRIM49D2, PRAMEF30P, PRAMEF2, PRAMEF27, TFIP11, RP11-738O11.9, RP11-72M10.5, NFYA, RP11-440D17.1, TRIM64EP, RP11-313I2.7, EOMES,
RP11-321E2.10, RFPL3, SPTY2D1, ZNF214, CLEC17A, SETP21, PRAMEF4, RP11-88I21.1, AC084121.17, ZNHIT6, ATP5PBP7, ZNF551, FAM90A23, RP11-219H23.2, RP11-351I21.7, RP11-471N19.1, NUP58P1, RP11-72M10.8, PTP4A1, PRAMEF32P, AC009237.4, RP11-1217F2.22, FRG2FP, ZIM3, SPANXN3,
RP11-432M8.19, KRT8P50, INSM1, ZNF735, CTR9, CKBP1, RP11-357K9.2, USP17L8, RP11-1236K1.8, RP1-102E24.6, CT476828.11, CT476828.22, CTC-287O8.1, RP11-432M8.3, AL031601.4, PHB1P11, BECN2, DDIAS, PRAMEF34P, FAHD2P1, TRIM49, RP11-10F11.3, BRDTP1, RP11-292I17.1, BHLHE22,
AC018892.8, PRAMEF35P, FAM90A13, OR2W6P, PRR20C, SSU72L6, PRR20A, PRR20B, PRR20D, PRR20E, UBTFL7, DUSP21, CTB-14A14.2, SLC10A4, RFPL4A, H1-6, FOXO1B, PSPN, RP11-432M8.12, PRELID3BP7, OR2B6, SPAG11A, ARC, RP11-1195F20.7, EEF1A1P36,
MAP2K4P1, RP11-456P18.2, OXSR1, FBXO33, HMGB3P23, KLHL15, RP11-680E19.2, RP11-72M10.2, DUXB, UTS2, APOOP2, SYNJ1, RP11-365H23.1, RP11-163O19.16, SIRT1, UBTFL6, SRRT, MED26, USP17L7, PIGHP1, TRIM64DP, RFPL4AL1, FAM218A, SPMAP2, TRIM36,
FAM90A7, TRIM60, AVPI1, RP11-1396O13.13, UBTFL1, EXOSC10, RP11-466G12.2, CCR8, PRAMEF31P, TAS2R2, FAM90A9, UBE2FP1, ZNF705B, TRPC5OS, YTHDC1, RP11-404J24.1, UBTFL5, RP11-358N4.6, TRIM64C, GPBAR1, RP1-131F15.2, AP000648.3, RP11-314N2.2, OR10H1, SOX9
